# regulation of membrane potential (GO:0042391)

Organism: Drosophila melanogaster
Source: FlyEnrichr library GO Biological Process GeneRIF
Set type: genes linked to the term through PubMed papers that mention both

Genes (13):
- tau (tau)
- tsl (torso-like)
- Cul3 (Cullin 3)
- Acam (Androcam)
- dlg1 (discs large 1)
- ppk29 (pickpocket 29)
- MCU (Mitochondrial calcium uniporter)
- inc (insomniac)
- par-1 (par-1)
- mir-bft (bereft)
- 192347
- cac (cacophony)
- Grasp65 (Grasp65)
